# histone H3 ubiquitin ligase activity

Organism: Gallus gallus
Source: Gene Ontology annotations
Aspect: molecular function
Evidence codes: IEA electronic annotation

Catalysis of the transfer of ubiquitin to a histone H3 substrate.

Genes annotated directly (1):
- UHRF1 (ubiquitin like with PHD and ring finger domains 1): enables, IEA

Further genes annotated to more specific terms (1):
G2E3

Identifier: GO:0141055
Parent terms: is a histone ubiquitin ligase activity
Child terms with annotated genes: histone H3K23 ubiquitin ligase activity (1); histone H3K18 ubiquitin ligase activity (1); histone H3K14 ubiquitin ligase activity (2)
